Organism: Homo sapiens
Source: ChEA3 tissue library, lymphatic
Content: genes co-expressed with the factor in samples of this tissue

Co-expressed genes (300):
TMEM255A, HHAT, UPF2, PHEX, PDE6B, AMN1, ZNF852, ZFP37, JAKMIP2, CHD4, TRIM34, ZNF239, E2F5, ZNF569, ZSCAN29, EFHB, LOC102724594, SEC62, DNMT3A, ZNF439, PARP6, ZSCAN30, MYBPC2, TCEANC, VANGL2,
NFX1, ZNF3, PKIA, OSBPL11, PMF1-BGLAP, CBR4, RUFY1, WDR19, ITM2C, RAD52, RP11-876N24.1, PTPRO, TRIM63, CHD7, ZNF737, TFCP2, CCDC191, RALGPS2, RABEP1, PLEKHG4B, PPFIBP2, DERL3, ARPC4-TTLL3, FBH1, FCRL2,
TSLIG2, KDM1B, LDB1, SGSM3, KCNQ4, POLR3D, RP5-874C20.8, ZNF251, DCLK2, RNASEH2B, KRT8P27, PABPN1L, FUBP1, TP53BP1, RP11-296A16.1, RHBDD1, PAN2, INTS4, TOP6BL, PDCD7, PCYT1B, ZKSCAN7, ZNF875, ZNF827, LTO1,
GLYATL2, WNT3, IGHV5-51, UBTF, MYL2, MIOS, RP11-497J7.2, CECR2, RP11-730G20.2, SNX29P1, CEP63, SLC4A1APP1, EPO, RNF130, TBC1D1, CLASRP, NEK11, ZNF101, INMT-MINDY4, TH, DEFB124, LL22NC03-22A12.9, IFT46, DBH, MTND1P9,
THRAP3, AMPD1, KAT14, RP11-379K17.5, KLF8, RP11-146E13.5, IRX6, SLN, ICOSLG, AP3B1, FRMPD4, ASIP, PHF14, PFN4, SOX11, RNGTT, ZNF572, KLHL13, SPMIP6, CCDC154, TDRD3, SMARCA4, PLCG1, ADD2, GM2A,
SMIM14, RASGEF1C, IGLV8-61, INO80B, CDCA7L, MKX, S100A6, FAM177B, MCF2, STRBP, PPP1R3F, AFF3, FXYD6-FXYD2, CHI3L2, MTMR14, SAFB, BCL9, ZNF833P, LARP7, SP140, ARF4P4, CIRSR, CYFIP2, ZNF143, SMIM5,
PTPRA, INTS8, KLHL30, PRIMPOL, PLEKHA2, TFAP4, DUSP22, BEGAIN, ING4, NRIP2, RUNDC1, ILKAP, EEF1DP4, DHTKD1, ANXA6, TRAV16, ZFP3, CHML, BANK1, METTL9, MYO1E, ARHGAP44, PGC, AC007192.4, TNNI2,
ACTG1P22, CTD-2369P2.10, LA16C-60H5.7, ZNF136, ZNF107, ZFP30, RP11-286N22.8, CARMIL3, CTCF, EBF3, ARHGAP24, MACO1, BEND4, MAP1LC3C, CETN3, AIMP1, MAJIN, SMARCC2, NRAP, CD79B, STAT6, AQP11, PHYHD1, NUP160, RP11-578F21.6,
HMGN5, NHEJ1, CORO2B, S100A9, NGLY1, ACOXL, SLC4A1AP, FGF16, PPP1R21, SEPTIN9, LRRIQ4, TIMELESS, PTPRN, WASHC3, RPL7P51, CCDC146, EPC1, PTCD3, CEP290, IFT27, RPS16, RP11-287F9.1, ZNF595, HFM1, NUP88,
ACTR5, PPP1R17, C7, FUBP3, SECISBP2, FAIM2, GFAP, FAM81A, NBPF13P, PRPH, GFI1B, MPHOSPH10, TLR10, SNAPC3, ZNF544, VASP, JAZF1, ZBTB17, KATNAL2, SYT5, TTC24, RP11-461G12.2, SYN1, MAP7D1, ESR2,
FCHSD2, ZNF34, CNTRL, PRKCB, BOD1L1, CFAP46, LRRC24, EBF4, LYG1, ANKZF1, FCRL1, NEMP2, STX4, CCT4P2, ZNF860, BPTF, CRB2, TUNAR, COL6A4P2, PLEKHG1, GAPT, SMARCC1, ABRAXAS1, RTTN, KIF7,
PHACTR1, EPHB6, PTPN23, RARRES2, HPS4, ZFP82, ZNF804A, EIF1, ADGRB3, CXXC5, RUBCNL, PHF20L1, RP11-1252D15.1, GRIP1, DYRK4, SLC2A4, ZNF714, IWS1, ACTN2, PAX5, OR51A3P, CUL9, XIRP2, HNRNPDL, HNRNPUL2-BSCL2

Transcription factor: ZNF135 (zinc finger protein 135)
